Organism: Homo sapiens
Source: Harmonizome dataset Pathway Commons Protein-Protein Interactions
Set type: interacting protein
Association: protein-protein associations from low-throughput or high-throughput protein-protein interaction data
Measurement: association by data aggregation

Genes (7):
- H2AC19 (H2A clustered histone 19)
- CRMP1 (collapsin response mediator protein 1)
- CASP1 (caspase 1)
- H2BC21 (H2B clustered histone 21)
- IL33R (interleukin 33 receptor)
- H2AC13 (H2A clustered histone 13)
- H2BC7 (H2B clustered histone 7)

Gene set: IL33
interleukin 33. IL33 (MIM 608678) is a member of the IL1 (see MIM 147760) family that potently drives production of T helper-2 (Th2)-associated cytokines (e.g., IL4; MIM 147780). IL33 is a ligand for IL33R (IL1RL1; MIM 601203), an IL1 family receptor that is selectively expressed on Th2 cells and mast cells (summary by Yagami et al., 2010 [PubMed 20926795]).[supplied by OMIM, Jan 2011] (NCBI Entrez Gene Database, 90865)
Link: http://www.ncbi.nlm.nih.gov/gene/90865
